Organism: Homo sapiens
Source: Harmonizome dataset GeneRIF Biological Term Annotations
Set type: biological term
Association: gene-biological term associations from literature-supported statements describing functions of genes
Measurement: association by literature curation

Genes (32):
- BRAF (B-Raf proto-oncogene, serine/threonine kinase)
- DUSP1 (dual specificity phosphatase 1)
- ELN (elastin)
- FGF7 (fibroblast growth factor 7)
- FGFR2 (fibroblast growth factor receptor 2)
- FGFR3 (fibroblast growth factor receptor 3)
- GLB1 (galactosidase beta 1)
- GSTM1 (glutathione S-transferase mu 1)
- GSTT1 (glutathione S-transferase theta 1)
- HPSE (heparanase)
- IL11 (interleukin 11)
- IL1A (interleukin 1 alpha)
- IL6 (interleukin 6)
- MAPK1 (mitogen-activated protein kinase 1)
- MAPK14 (mitogen-activated protein kinase 14)
- MC1R (melanocortin 1 receptor)
- MITF (melanocyte inducing transcription factor)
- MLANA (melan-A)
- MMP1 (matrix metallopeptidase 1)
- MMP12 (matrix metallopeptidase 12)
- MMP2 (matrix metallopeptidase 2)
- MMP9 (matrix metallopeptidase 9)
- PBK (PDZ binding kinase)
- PIK3CA (phosphatidylinositol-4,5-bisphosphate 3-kinase catalytic subunit alpha)
- POLQ (DNA polymerase theta)
- SDHD (succinate dehydrogenase complex subunit D)
- SERPINB5 (serpin family B member 5)
- SLC45A2 (solute carrier family 45 member 2)
- TGFB1 (transforming growth factor beta 1)
- TNF (tumor necrosis factor)
- TP53 (tumor protein p53)
- VCAN (versican)

Gene list: solar
